# WP1263 Mitochondrial Gene Expression

Organism: Mus musculus
Source: miEAA, miRWalk Pathways mature

microRNAs (19):
- mmu-let-7b-5p
- mmu-miR-103-3p
- mmu-miR-134-5p
- mmu-miR-136-5p
- mmu-miR-140-5p
- mmu-miR-15a-5p
- mmu-miR-17-5p
- mmu-miR-181a-5p
- mmu-miR-190a-5p
- mmu-miR-19b-3p
- mmu-miR-24-3p
- mmu-miR-301b-3p
- mmu-miR-30e-5p
- mmu-miR-340-5p
- mmu-miR-34a-5p
- mmu-miR-541-5p
- mmu-miR-696
- mmu-miR-9-5p
- mmu-miR-93-5p
